Gene set: MP:0000733 abnormal muscle development
Species: Mus musculus
Database: Enrichr library MGI Mammalian Phenotype 2017
Set type: genes associated with a phenotype

Genes (19):
Cacna1s, Cert1, Dock1, Dusp1, Epc1, Fxr1, Lmna, Meg3, Meox2, Met, Mgat2, Mymk, Myod1, Myog, Pax3, Ryr1, Taf7l, Twist1, Wnt10b
